abnormal pancreas weight
Mus musculus (genes given as human orthologs), Harmonizome dataset MPO Gene-Phenotype Associations

anomaly in the average weight of the organ that secretes pancreatic juice into the duodenum and secretes glucagon and insulin into the bloodstream (Mammalian Phenotype Ontology, MP_0009107)

Link: http://www.informatics.jax.org/searches/Phat.cgi?id=MP:0009107
Set type: phenotype
Association: gene-phenotype associations from phenotyping studies of knockout mice
Measurement: association by various assays depending on phenotype

Genes (12):
- GCGR (glucagon receptor)
- GCG (glucagon)
- SIK3 (SIK family kinase 3)
- SLC2A2 (solute carrier family 2 member 2)
- E2F1 (E2F transcription factor 1)
- GRB10 (growth factor receptor bound protein 10)
- LEP (leptin)
- EPGN (epithelial mitogen)
- PDX1 (pancreatic and duodenal homeobox 1)
- AGTR2 (angiotensin II receptor type 2)
- OPRM1 (opioid receptor mu 1)
- COL5A3 (collagen type V alpha 3 chain)
